Disease: sclerosteosis 2
Species: Xenopus laevis
Database: Alliance of Genome Resources disease annotations
Description: A sclerosteosis that has material basis in heterozygous or homozygous mutation in the LRP4 gene on chromosome 11p11.
Identifier: DOID:0060757
Synonyms: SOST2
Parent terms: is a autosomal dominant disease; is a autosomal recessive disease; is a sclerosteosis
Evidence codes: IEA electronic annotation

Associated genes (2):
- lrp4.L (LDL receptor related protein 4 L homeolog): implicated via orthology, IEA based on LRP4 (Hsa)
- lrp4.S (LDL receptor related protein 4 S homeolog): implicated via orthology, IEA based on LRP4 (Hsa)
